lymphoblastic leukemia
Homo sapiens, Harmonizome dataset GWASdb SNP-Disease Associations

A leukemia that has_material_basis_in lymphoblasts (immature white blood cells). (Human Disease Ontology, DOID_1037)

Link: http://jjwanglab.org/gwasdb/gwasdb2/gwasdb2/go_trait/DOID:1037
Set type: disease
Association: gene-disease associations by manual GWAS curation
Measurement: genetic association by data aggregation from genome-wide association and other genetic association studies

Genes (404):
ARID5B IKZF1 SP140 SLCO1B1 IRF4 ACOXL IRF8 CEBPE BAK1 DDC FAS GATA3 BCL2 SLC7A8 PIP4K2A LEF1 FARP2 CASP8 GRB10 DISC1 PRKD2 PYGL C11orf21 TP63 QPCT
CDKN2A CDKN2B-AS1 MAP1LC3B2 PPIL3 HLA-DQA1 ST8SIA6 TERT GLIS3 ZNF230 GRIA1 HDLBP SP4 PPP2R5E SLCO3A1 PTPRJ SLCO1A2 VAV1 TBXAS1 NCOA3 RYR2 NTMT2 DGKB ELMO1 KCNE4 ST6GALNAC3
CPEB1 SLC6A17 RBFOX1 RIT2 PDE4B CENPF MAGI2 RALYL MTUS2 KCNMB2 LRMDA LMBRD2 NUAK2 CIITA SPRED2 MAML2 NPFFR1 PARD3 RGS3 CASR TRMT10C SLC7A2 PTPRD FAM151A TAFA1
PCNP TRAF5 IQGAP2 NMNAT2 DNAH17 YJU2B CA10 ITPR2 IGF1R HDAC4 IL26 SEMA3C P2RY2 GOSR2 CADPS VTI1A RUNX1 ZNF804B C9orf43 UBR3 CSMD1 RIMBP2 DNAH14 SRRM4 AGBL1
PAK5 SYN3 RASGRF2 OCA2 WWOX NBEA VPS13D ALKBH8 AKAP7 FARS2 ROBO2 LRGUK PLXDC2 COL24A1 SKAP1 CDH4 CACNA1A FAT3 RBPJ MYCBP2 NPAS2 MAN2A1 DENND1A FOXP1 PLCXD3
CDH8 NUP210L LINC00320 STAB1 FMN2 TAF1C ERC2 OTOF COL22A1 RSPO2 ZER1 NR4A3 NLRP14 EML6 EXOC2 XPO7 MIGA2 MRPS28 EIF4E3 UBAP2L USP6NL ZFHX4 CALN1 DNAAF1 ANTXR1
OTOL1 SEMA5A TRIQK CDKAL1 FHIT ROR1 WFDC8 DNAH1 KSR2 CDH13 TRIM71 SEMA5B SHISA9 ANXA5 GALNTL6 APP BTBD8 SVEP1 RCOR3 CLSTN2 CELF4 TMC1 RORA ITGB2 NUBPL
GIMAP6 SPOCK1 EHD4 MYO7A DNER CRIM1 BMPR1B ALK NBAS SPTLC3 ZMAT4 GIMAP4 LHFPL6 MAGI1 DSCAM CHN2 NKAIN2 NUBP2 CCSER1 PATJ FRMD4A SLC39A11 DAB1 MACROD2 CARMIL1
STX11 TTC29 RAB31 ACSS3 RPTOR TRPM1 GNAO1 TTC7A CNTN5 BMP5 GALNT17 ARAP2 HIVEP3 DCHS2 CRYM MROH2B MSH4 ABI3BP TMEM117 CLCA4 HEG1 KYNU ATF6 MMP16 EPPIN-WFDC6
DELEC1 GIMAP7 THSD4 ACAN SH3BGR PKD1L2 NECTIN1 TEKT5 NALF1 SSBP3 FAR2 LOC100287010 THSD7A TJP1 TIAM1 ATXN1 CERS6 AGBL4 ADGRF2P AIG1 GNAZ BFSP2 GMDS PDE4C SEL1L3
LRRC4C CCDC80 KALRN RXFP1 CRACD KIF26B ASTN2 CACNA2D3 FTO PTPRM DLG2 GLRX NTNG1 TUBD1 RPS3 UNC5C UBR7 GRK3 LTBP1 LAPTM5 VMP1 SPTSSB RCL1 NAALADL2 GTF2IRD1
CRTAP OPCML MEIOB KCNIP4 RPAP2 HTR7 PTPRT HSDL2 NISCH KCNA5 LOC100507391 SOX5 NFATC1 KIF17 RGS20 DARS1 FBXL2 WIPF1 FAHD1 CTNNA2 ALAD TMPRSS11D MAST4 CDH22 RBMS3
PLCB4 PRKCA PARP9 KPNA1 WFDC9 PSD3 COL13A1 FBXO31 UST CYP26B1 CD34 PLPP4 FAM107B MALRD1 STAC CCDC88A CSRNP3 LINC00469 SEMA3G ADAMTS9 APOL4 KDM4D AGAP1 LAMA2 KAT6A
ADSL SLC24A4 HK2 IDI2-AS1 RHOJ SCN8A ARHGAP15 KLHL41 MRPL52 PLS1 SYNPR PITPNC1 FNDC7 AMPD3 TMEM63B C6 FBXO7 PAQR5 LOC100507560 PID1 CDH12 NID1 NECAP1 SPATA13 ZNF423
CTLA4 LECT2 LACTB KDM4C FAM162A MAL2 P4HA3 CNTNAP2 ANO3 LOC100505718 PRKG1 ALG10 IL23R NTNG2 PROP1 AUTS2 CHRNA3 RIN3 ZDHHC7 SCLY ZBTB43 PEX5L ANKRD44 LIPC RGS13
GDPD5 RNF31 ESRRG ASPA SLC38A9 RYR3 CHRM5 CNGA3 CEACAM16 PDZD2 C12orf56 KIRREL1 NPAS3 CHST3 ABCC1 KCNQ5 RGS6 LOC100130357 LHFPL3 FOCAD ODAD2 CRPPA GPC6 SULT1E1 ATP8B4
ZCCHC14 SLC25A13 EFL1 GALNT18
